PC(22:6(4Z,7Z,10Z,13Z,16Z,19Z)/22:5(4Z,7Z,10Z,13Z,16Z))
Homo sapiens, Harmonizome dataset HMDB Metabolites of Enzymes

Link: http://www.hmdb.ca/metabolites/HMDB08746
Set type: metabolite
Association: protein-metabolite associations by manual literature curation
Measurement: association by literature curation

Genes (77):
- PLA2G6 (phospholipase A2 group VI)
- PCYT1B (phosphate cytidylyltransferase 1B, choline)
- PLA2G5 (phospholipase A2 group V)
- PLD2 (phospholipase D2)
- PLA2G4C (phospholipase A2 group IVC)
- ATP9A (ATPase phospholipid transporting 9A)
- SGMS1 (sphingomyelin synthase 1)
- PCTP (phosphatidylcholine transfer protein)
- ATP8B4 (ATPase phospholipid transporting 8B4 (putative))
- PLA2G12A (phospholipase A2 group XIIA)
- LCAT (lecithin-cholesterol acyltransferase)
- PLD3 (phospholipase D family member 3)
- PITPNM2 (phosphatidylinositol transfer protein membrane associated 2)
- CHKA (choline kinase alpha)
- LPCAT2 (lysophosphatidylcholine acyltransferase 2)
- ATP8B3 (ATPase phospholipid transporting 8B3)
- LRAT (lecithin retinol acyltransferase)
- PTDSS1 (phosphatidylserine synthase 1)
- ATP11A (ATPase phospholipid transporting 11A)
- BDH1 (3-hydroxybutyrate dehydrogenase 1)
- ATP10D (ATPase phospholipid transporting 10D (putative))
- PITPNA (phosphatidylinositol transfer protein alpha)
- PNPLA6 (patatin like domain 6, lysophospholipase)
- PLA2G4A (phospholipase A2 group IVA)
- APOA5 (apolipoprotein A5)
- ATP10B (ATPase phospholipid transporting 10B (putative))
- PLA2G15 (phospholipase A2 group XV)
- PLSCR1 (phospholipid scramblase 1)
- PLA2G3 (phospholipase A2 group III)
- PLSCR5 (phospholipid scramblase family member 5)
- PLSCR3 (phospholipid scramblase 3)
- ABCB4 (ATP binding cassette subfamily B member 4)
- PLSCR2 (phospholipid scramblase 2)
- ATP8A2 (ATPase phospholipid transporting 8A2)
- PITPNB (phosphatidylinositol transfer protein beta)
- PITPNM3 (PITPNM family member 3)
- PLA2G12B (phospholipase A2 group XIIB)
- LYPLA2 (lysophospholipase 2)
- ATP11C (ATPase phospholipid transporting 11C (ATP11C blood group))
- PITPNM1 (phosphatidylinositol transfer protein membrane associated 1)
- CHPT1 (choline phosphotransferase 1)
- CEPT1 (choline/ethanolamine phosphotransferase 1)
- PEBP4 (phosphatidylethanolamine binding protein 4)
- PCYT1A (phosphate cytidylyltransferase 1A, choline)
- PLCD3 (phospholipase C delta 3)
- LPCAT3 (lysophosphatidylcholine acyltransferase 3)
- ATP11B (ATPase phospholipid transporting 11B (putative))
- LYPLA1 (lysophospholipase 1)
- PLA2G4B (phospholipase A2 group IVB)
- PLA2G4D (phospholipase A2 group IVD)
- PLA2G2D (phospholipase A2 group IID)
- ATP8B1 (ATPase phospholipid transporting 8B1)
- CLC (Charcot-Leyden crystal galectin)
- SGMS2 (sphingomyelin synthase 2)
- PLA2G2F (phospholipase A2 group IIF)
- PLA2G2A (phospholipase A2 group IIA)
- PLA2G2C (phospholipase A2 group IIC)
- ATP8B2 (ATPase phospholipid transporting 8B2)
- PLB1 (phospholipase B1)
- PLSCR4 (phospholipid scramblase 4)
- ATP10A (ATPase phospholipid transporting 10A (putative))
- PLA2G4E (phospholipase A2 group IVE)
- PLA2G1B (phospholipase A2 group IB)
- SCGB1A1 (secretoglobin family 1A member 1)
- PLA2G2E (phospholipase A2 group IIE)
- PLTP (phospholipid transfer protein)
- LPCAT1 (lysophosphatidylcholine acyltransferase 1)
- PLA2G10 (phospholipase A2 group X)
- PLD4 (phospholipase D family member 4)
- ATP8A1 (ATPase phospholipid transporting 8A1)
- PEBP1 (phosphatidylethanolamine binding protein 1)
- ARFGAP1 (ARF GTPase activating protein 1)
- MOGAT2 (monoacylglycerol O-acyltransferase 2)
- PLA2G4F (phospholipase A2 group IVF)
- PEMT (phosphatidylethanolamine N-methyltransferase)
- PLD1 (phospholipase D1)
- PLD6 (phospholipase D family member 6)
